bundle of His development
Mus musculus, Gene Ontology annotations

The process whose specific outcome is the progression of the bundle of His over time, from its formation to the mature structure. The bundle of His is part of the His-Purkinje system that transmits signals from the AV node to the cardiac Purkinje fibers.

Identifier: GO:0003166
Synonyms: atrioventricular bundle development
Parent terms: is a ventricular cardiac muscle tissue development; part of His-Purkinje system development
Child terms with annotated genes: atrioventricular bundle cell differentiation (3)
Aspect: biological process
Evidence codes: IGI genetic interaction; IMP mutant phenotype

Genes annotated directly (3):
- Id2 (inhibitor of DNA binding 2): acts upstream of or within, IMP (results in development of atrioventricular bundle) PMID:17604724
- Tbx5 (T-box 5): acts upstream of or within, IGI with Nkx2-5 (results in development of atrioventricular bundle) PMID:17604724 | involved in, IMP PMID:22728936
- Nkx2-5 (NK2 homeobox 5): acts upstream of or within, IGI with Tbx5 (results in development of atrioventricular bundle) PMID:17604724

Further genes annotated to more specific terms (2):
- Irx3 (Iroquois related homeobox 3)
- Tbx3 (T-box 3)
